GLUCOSAMINE
Homo sapiens, Probes & Drugs

Targets (4):
- IL1B (interleukin 1 beta): inhibitor
- IFNG (interferon gamma): inhibitor
- RELA (RELA proto-oncogene, NF-kB subunit): inhibitor
- DRD2 (dopamine receptor D2): antagonist
